Organism: Homo sapiens
Source: Enrichr library ARCHS4 TFs Coexp
Set type: genes whose expression correlates most with the named gene across public RNA-seq samples
Resource: http://amp.pharm.mssm.edu/archs4

Genes (299):
ACAP2, AFF1, AGO2, AGPS, AHCTF1, AMER1, ANAPC1, ANKRD17, ANP32A, APC, AQR, ARHGAP19, ARHGEF6, ARID1A, ARL5A, ASNSD1, ASXL1, ASXL2, ATF1P1, ATG2B, ATP8A1, ATXN1L, ATXN2L, ATXN7, B3GALNT1,
BAZ2A, BCOR, BIRC6, BLTP1, BPTF, BTAF1, CAPRIN1, CBL, CBX3, CBX5, CCDC14, CCDC6, CCNT2, CD164, CDK12, CDK6, CELA1, CELF1, CELF2, CEP192, CERKL, CGGBP1, CGREF1, CHD1, CHD2,
CHD8, CILK1, CKAP5, CLASP1, CLOCK, CNOT1, CNOT7P1, CNTRL, CPSF6, CPSF7, CREBBP, CRYGD, CTD-2643K12.1, DBF4, DBF4P1, DDX17, DDX42, DDX6, DENND1B, DGKE, DICER1, DIDO1, DIS3, DMXL1, DTL,
DYRK1A, EIF4G3, ELK4, EP300, EPC2, EXOC6, FBXL14, FCHSD2, FEM1B, FNBP4, FOXN3, FUBP1, FUT9, GATAD2B, GCSAML, GIN1, GNA13, GNPTAB, GPATCH8, GPR150, GPSM2, GSK3B, GTF2I, HCFC1, HECTD1,
HECTD4, HELZ, HERC1, HMGB1P27, HNRNPA1, HNRNPA1P20, HNRNPA2B1, HNRNPA3, HNRNPD, HNRNPU, HNRNPUL1, HP1BP3, HTT, HUWE1, ICE1, IKZF1, ILF3, ITGA4, ITPR2, KANSL1, KAT6A, KDM3B, KDM5B, KDM6A, KMT2A,
KMT2D, KPNA4, LARP1, LATS1, LIN54, LMAN1, LNPEP, LRPPRC, LSM14A, MACF1, MBTD1, MCMBP, MCTP2, MED12, MED13, MED13L, MED14, MEF2C, MEX3C, MIB1, MKI67, MLLT10, MSI2, MTDH, MTND4P15,
MTRNR2L1, MTRNR2L6, MTRNR2L8, MYB, MYCBP2, MYSM1, NAP1L1, NCOA2, NFAT5, NFATC3, NIPBL, NOC3L, NR2C2, NSD1, NSD2, NSD3, NUDT18, NUFIP2, NUP153, NUP50, OBI1, OGT, OR2T32P, OTUD4, PABPC1,
PAK2, PALS1, PANK3, PBRM1, PCNX4, PDS5A, PHC1P1, PHF10, PHF3, PIKFYVE, PLEKHA8, PNN, POGZ, POM121, POM121C, PPP1CC, PRDM2, PRKDC, PRMT6, PRPF8, PRR14L, PRRC2B, PRRC2C, PSIP1, PTP4A2,
PTPN4, PUM1, QSER1, QSOX2, R3HDM1, RALGAPB, RANBP2, RANBP9, RBM12, RBM27, RBM33, REST, REV1, RNF169, RP11-115A14.1, RP11-325E5.4, RP11-345I18.4, RP11-710M11.1, RP11-829H16.5, RPRD2, RPS3A, RPSAP45, RUNX1, SACS, SBNO1,
SCAF4, SCAF8, SETD2, SETD5, SETDB1, SFPQ, SLC12A6, SLC22A16, SLC2A3P1, SLC38A1, SMAD4, SMARCAD1, SMARCC1, SMG1, SNRNP200, SOS1, SP3, SPEN, SRCAP, SRRM1, SRRM2, STARD7, STRN, TAB2, TANC2,
TAOK1, TCF20, TEDC2, TET3, THAP12, TMPO, TNKS, TNKS2, TOP2B, TOPBP1, TPR, TPT1, TRAPPC10, TRIM24, TRIP12, TRRAP, U2SURP, UBE4B, UBR4, UBR5, UBXN2B, UBXN7, URI1, USP15, USP24,
USP34, VPS13A, WAPL, WNK1, WRN, XPO1, XPO5, XPO7, YLPM1, ZC3H11A, ZDHHC20, ZKSCAN8, ZMIZ1, ZMYM4, ZNF142, ZNF207, ZNF217, ZNF24, ZNF318, ZNF460, ZNF592, ZNF609, ZNF709, ZNF780A

Gene set: RFX7 human tf ARCHS4 coexpression
